Organism: Macaca mulatta
Source: Gene Ontology annotations
Aspect: biological process
Evidence codes: IBA biological aspect of ancestor; IEA electronic annotation

Genes annotated directly (2):
- TRIM56 (tripartite motif containing 56): involved in, IBA; IEA
- ZBP1 (Z-DNA binding protein 1): involved in, IBA; IEA

Genes annotated directly: involved in, IEA (13):
- FADD (Fas associated via death domain)
- IKBKE (inhibitor of nuclear factor kappa B kinase subunit epsilon)
- MAVS (mitochondrial antiviral signaling protein)
- MMP12 (matrix metallopeptidase 12)
- NLRC5 (NLR family CARD domain containing 5)
- RBM47 (RNA binding motif protein 47)
- STING1 (stimulator of interferon response cGAMP interactor 1)
- TBK1 (TANK binding kinase 1)
- TRIM41 (tripartite motif containing 41)
- TRIM6 (tripartite motif containing 6)
- UBE2K (ubiquitin conjugating enzyme E2 K)
- USP27X (ubiquitin specific peptidase 27 X-linked)
- WNT5A (Wnt family member 5A)

GO term: positive regulation of type I interferon-mediated signaling pathway
Any process that increases the rate, frequency or extent of a type I interferon-mediated signaling pathway.
Identifier: GO:0060340
Synonyms: positive regulation of type I interferon-mediated signalling pathway
Parent terms: is a positive regulation of cytokine-mediated signaling pathway; is a positive regulation of innate immune response; is a regulation of type I interferon-mediated signaling pathway
Regulates: positively regulates type I interferon-mediated signaling pathway
